focal segmental glomerulosclerosis 3
Caenorhabditis elegans, Alliance of Genome Resources disease annotations

A focal segmental glomerulosclerosis that has material basis in loss of function mutation in the CD2AP gene on chromosome 6p12.3.

Identifier: DOID:0112245
Synonyms: CD2AP-related condition; FSGS3
Parent terms: is a autosomal genetic disease; is a focal segmental glomerulosclerosis
Evidence codes: IEA electronic annotation

Associated genes (1):
- cdap-2 (SH3 domain-containing protein): implicated via orthology, IEA based on CD2AP (Hsa), Cd2ap (Mmu)
